Organism: Gallus gallus
Source: Gene Ontology annotations
Aspect: biological process
Evidence codes: IBA biological aspect of ancestor

Genes annotated directly (1):
- SELENON (selenoprotein N): involved in, IBA

GO term: regulation of ryanodine-sensitive calcium-release channel activity
Any process that modulates the activity of a ryanodine-sensitive calcium-release channel. The ryanodine-sensitive calcium-release channel catalyzes the transmembrane transfer of a calcium ion by a channel that opens when a ryanodine class ligand has been bound by the channel complex or one of its constituent parts.
Identifier: GO:0060314
Parent terms: is a regulation of transmembrane transporter activity; is a regulation of release of sequestered calcium ion into cytosol
